Transcription factor: PAX9 (paired box 9)
Species: Homo sapiens
Database: ChEA3 tissue library, cervix
Content: genes co-expressed with the factor in samples of this tissue

Co-expressed genes (300):
ZP3RP, CSPG4P13, NKAPP1, NRG2, ESRRAP2, C1QTNF3-AMACR, RIOX1, RP11-343C2.9, KRTAP5-2, FOXD3, GJA5, GPR146, AC093724.2, ADIRF, CTC-250P20.2, RP11-123K3.4, OR8T1P, HOXA6, RAB40AL, RP4-777O23.3, SMURF2P1, RP13-726E6.2, RP11-96C23.11, CD177, AF011889.5,
ANKFN1, FAM86FP, SERGEF, MUC3A, KCNJ10, NOS2, RFPL1, RP11-343C2.7, KCNK4, SVIL2P, CFAP99, CCDC196, RPL23AP51, IGKV1-6, ADAD2, RP11-322E11.6, KRTDAP, RP3-465N24.5, RP11-236F9.2, RP11-23J9.7, TMEM191A, CALCB, RP13-33H18.1, PLAC9, TMEM61,
TDH, SPDYE18, HMGN2P35, ALDH3B2, STAB2, RP11-81A22.5, AC009120.3, SCGB2A2, FAM90A2P, IGHE, GLUD1P2, AP002884.2, NRXN1, RP11-402G3.5, KRT1, CH17-385C13.2, OR5BK1P, RP11-141C7.2, RP11-74M13.5, MIPEPP3, TMEM191B, AL365273.1, RP11-206L10.8, RP11-795F19.5, ITLN2,
IFITM4P, RP11-574E24.3, AC213203.1, FAM3D, TSSK1B, TMC3, CRNN, SIGLEC6, MRPL35P3, RP11-403P17.5, RP11-472I20.5, MYBPC1, LINC03124, DSG1, RP11-166N6.3, CTD-2547E10.6, AC130709.1, PDZK1P1, IGKJ1, PNOC, TUBA3D, TRGV1, CYP4F24P, PFN1P10, PFN1P8,
LDC1P, ANTXRLP1, FAM91A3P, IGKJ2, BP-2171C21.2, SSPOP, PFN1P3, RAB6C-AS1, IDSP1, ZNF727, TBC1D26, RP11-15B24.3, RP11-404P21.9, OR5BT1P, PFN1P4, SIGLEC17P, AC131097.4, CADM3, RP11-369J21.13, HCG22, AC023908.1, SMIM10L2B, RP11-508N22.9, RSU1P3, CEACAM20,
NUS1P2, SMIM10L2A, AC005779.2, SAA2-SAA4, RP11-690I21.3, RNF186, PDE4DIPP4, GUCY2C, AGAP12P, PARP4P3, FAM90A1, PRSS2, RP11-65B7.2, GRIFIN, REG3A, RP11-307N16.6, FAM238A, RP11-6B6.3, OR52V1P, MUC22, PRSS51, PTCHD3P1, CTD-2313N18.7, PGAM2, AC016582.2,
CTD-2285G11.1, TAS2R12P, ACSM5P1, PRAC2, OR2A1, ADH1C, ACR, LA16C-60H5.7, RP11-231C14.6, ADGRF5, MGAM2, PFN1P6, RFX4, IGKJ3, RP11-382B18.5, MRPL42P4, REP15, RP11-613H2.1, RP11-506K19.1, YWHAEP7, UGT2A3, ERICH6, CDR1, AC096579.13, TMEM238L,
MYCN, RP11-885B4.2, LINC02572, SHISA6, CTD-2104P17.1, WEE2, RP11-403I13.9, BMS1P21, FXYD6-FXYD2, RP11-741G21.1, AC007875.2, RP11-433C9.3, PPP1R2P2, ANTXRL, AC144568.4, RTL1, H3P4, ABCB1, MS4A15, PGBD4P3, RBBP4P2, RPL23AP34, CYP4F25P, ZNF705EP, GPR79P,
RP11-303G3.6, DEFB109A, CLDN34, CSPG4P5, DEFB109B, CTD-2666L21.1, TRBV27, RP4-809F18.1, ZNF705A, RPTN, RAB44, UBE2Q2P6, RP11-478C6.2, CALML3, PTP4A1P6, PRR13P1, DLGAP2, AC055876.1, UBE2Q2P11, RP11-17M15.2, MTTP, ACSM4, RPL13, MUCL3, IGKJ4,
CFAP47, RP11-182J1.14, TRGV2, GOLGA8M, CCDC179, DEFB109D, HMGB1P35, RP11-495P10.10, RP11-113C12.4, HMGN2P15, SYT14P1, AC025263.3, ACOT6, RP11-1036E20.7, GPAA1P1, SNX18P26, HSFY2, GCSHP3, CTD-2207L17.1, AKAP17BP, BBOF1, H3-7, RP11-481L19.3, FOXS1, RP11-144C15.1,
NKX6-2, RP11-98L12.2, NUPR2, CTB-16J4.1, RFLNA, RP11-119D9.4, RP11-505K9.4, RP11-23J9.6, ZNF57, RP11-50E11.2, RP11-522B15.6, ENPP7P2, ADAM20P1, RP5-937E21.8, UGT2B7, TEX21P, RP11-73B2.6, FIGNL2, C14orf180, ANKRD20A17P, PKHD1L1, XXBAC-BPG181B23.6, RP11-848G14.2, OR7E101P, OR2A20P,
PPP1R2P1, FXYD2, HMGN2P38, VPS11, RP11-402G3.3, EDN3, ENDOU, AC004381.8, ANKRD62P1, SLC7A4, UBE2Q2P16, RP1-131F15.2, FEZF2, ALX3, PPP1R2B, CH17-13I23.3, C16orf46, C1QTNF9, C3orf85, AC090958.5, RP11-301M17.1, RP11-844P9.2, INHCAP, NTF3, RP11-119J18.1
